inter-Golgi cisterna vesicle-mediated transport
Aspergillus nidulans FGSC A4, Gene Ontology annotations

The directed movement of substances from one Golgi cisterna to another, mediated by small transport vesicles.

Identifier: GO:0048219
Synonyms: inter-Golgi cisterna transport
Parent terms: is a intra-Golgi vesicle-mediated transport
Aspect: biological process
Evidence codes: IBA biological aspect of ancestor; IEA electronic annotation

Genes annotated directly (1):
- ANIA_01229 (putative vesicle transport v-SNARE protein Gos1): involved in, IBA; IEA
